# GO0030048 actin filament based movement

Organism: Homo sapiens
Source: miEAA, miRWalk GO mature

microRNAs (39):
- hsa-miR-425-5p
- hsa-miR-197-3p
- hsa-miR-7-5p
- hsa-miR-193b-3p
- hsa-miR-155-5p
- hsa-let-7b-5p
- hsa-miR-335-5p
- hsa-miR-378a-5p
- hsa-miR-93-5p
- hsa-miR-320a-3p
- hsa-miR-30b-5p
- hsa-miR-9-5p
- hsa-miR-32-5p
- hsa-miR-145-5p
- hsa-miR-149-5p
- hsa-miR-331-3p
- hsa-miR-143-3p
- hsa-miR-26b-5p
- hsa-miR-92a-3p
- hsa-miR-106b-3p
- hsa-miR-22-3p
- hsa-miR-16-5p
- hsa-miR-146a-5p
- hsa-miR-34a-5p
- hsa-miR-15a-5p
- hsa-miR-324-3p
- hsa-miR-484
- hsa-miR-877-3p
- hsa-let-7e-5p
- hsa-miR-505-3p
- hsa-miR-124-3p
- hsa-miR-1296-5p
- hsa-miR-23a-3p
- hsa-miR-940
- hsa-miR-92b-3p
- hsa-miR-26a-5p
- hsa-miR-1-3p
- hsa-miR-1224-5p
- hsa-miR-103a-3p
